Organism: Homo sapiens
Source: Enrichr library PhenGenI Association 2021
Set type: genes mapped to variants associated with a trait
Resource: https://www.ncbi.nlm.nih.gov/gap/phegeni

Genes (28):
MRPS36P2, LARS2, ADORA2A-AS1, LYPLAL1, PIM3, WSCD2, VENTXP7, LINC01187, TBC1D22B, SELL, PPP1R3B, CSTPP1, TMEM158, ADAM20P3, RNASEH2C, RNA5SP94, KRT8P26, SELP, TNKS, BRD7P6, UBE2E1, MIR4432, TGFA, RPL13AP13, RNY4P22,
CRELD2, RPS19P4, TGFB2

Gene set: Acne Vulgaris
